microRNA set: interchromatin granule
Species: Homo sapiens
Database: miEAA, miRPathDB GO Cellular component mature

microRNAs (6):
hsa-miR-221-3p, hsa-miR-187-5p, hsa-miR-548v, hsa-miR-4278, hsa-miR-548c-3p, hsa-miR-222-3p
